Organism: Homo sapiens
Source: miEAA, NPInter mature

microRNAs (46):
- hsa-miR-362-3p
- hsa-miR-33a-3p
- hsa-miR-512-3p
- hsa-miR-380-3p
- hsa-miR-106a-3p
- hsa-miR-27a-3p
- hsa-miR-7-2-3p
- hsa-miR-1206
- hsa-miR-1322
- hsa-miR-4326
- hsa-miR-216a-3p
- hsa-miR-29a-5p
- hsa-miR-335-3p
- hsa-miR-377-3p
- hsa-miR-513b-5p
- hsa-miR-3681-3p
- hsa-miR-466
- hsa-miR-603
- hsa-miR-556-3p
- hsa-miR-3187-3p
- hsa-miR-3166
- hsa-miR-4302
- hsa-miR-373-3p
- hsa-miR-103b
- hsa-miR-197-3p
- hsa-miR-644a
- hsa-miR-27b-3p
- hsa-miR-760
- hsa-miR-329-3p
- hsa-miR-4273
- hsa-miR-4311
- hsa-miR-513c-5p
- hsa-miR-331-3p
- hsa-miR-508-3p
- hsa-miR-2117
- hsa-miR-411-3p
- hsa-miR-4277
- hsa-miR-193b-3p
- hsa-miR-29b-2-5p
- hsa-miR-379-3p
- hsa-miR-3127-5p
- hsa-miR-128-3p
- hsa-miR-374a-3p
- hsa-miR-616-3p
- hsa-miR-1324
- hsa-miR-1284

microRNA set: ASXL1
